tRNA pseudouridine(55) synthase activity
Drosophila melanogaster, Gene Ontology annotations

Catalysis of the reaction: uridine(55) in tRNA = pseudouridine(55) in tRNA.

Identifier: GO:0160148
Parent terms: is a tRNA pseudouridine synthase activity
Aspect: molecular function
Evidence codes: IBA biological aspect of ancestor; IEA electronic annotation; ISS sequence or structural similarity

Genes annotated directly (2):
- Pus10 (Pseudouridine synthase 10): enables, IEA; IBA
- CG7849 (uncharacterized protein): enables, ISS
